Organism: Homo sapiens
Source: GenCC gene-disease validity submissions

Genes (1):
- PROM1 (prominin 1): definitive (autosomal recessive, ClinGen) PMID:10587575 PMID:17605048

Disease: PROM1-related recessive retinopathy
Identifier: MONDO:1040052
